TPKI-24
Homo sapiens, Probes & Drugs

Targets (11):
- FER (FER tyrosine kinase): inhibitor; biochemical pActivity 7.28
- BRD4 (bromodomain containing 4): cellular pActivity 6.58
- RIOK2 (RIO kinase 2): inhibitor; biochemical pActivity 5.66
- PLK1 (polo like kinase 1): inhibitor; biochemical pActivity 9.28
- DAPK3 (death associated protein kinase 3): inhibitor
- PLK2 (polo like kinase 2): inhibitor
- PLK3 (polo like kinase 3): inhibitor
- MYLK (myosin light chain kinase): inhibitor
- PTK2 (protein tyrosine kinase 2): inhibitor; biochemical pActivity 6.38
- TTK (TTK protein kinase): inhibitor; biochemical pActivity 7.29
- BRDT (bromodomain testis associated): cellular pActivity 5.75
